Organism: Homo sapiens
Source: GTRD 20.06 (part 6 of 6)
Method: at least one ChIP-seq meta-cluster of the factor in the promoter, -1000 to +100 bp from the transcription start site

Bound genes, continued:
MUC20, TMEM44, ZBTB37, ANO8, ENSG00000226510, RBM43, SRGAP1, DCAF17, GALNS, RFX8, MYO1A, CBY1, RNPS1, ANGPTL4, AC092944.1, H2AZ2-DT, LOC101927609, MFAP1, EPHA10, ESD, PTP4A1, TSNAX, LOC124900452, SAT2, HIF1A,
RASAL2-AS1, C1QTNF2, LPGAT1-AS1, ELN, MED16, DNAJC3, ASCC3, DOCK9, FAM149A, ZNF641, AC004839.2, FAM120C, COA5, ZNF570, ZBTB7B, ENSG00000274322, PPFIBP1, ING2, MIR6853, SMC4, NISCH, ARB2A, BICC1, EGFL7, PLCD1,
MYO1E, ENSG00000268107, ZNF276, ENSG00000267519, ENSG00000231920, MFF-DT, SETBP1-DT, LINC01902, HSF2BP, ENSG00000264860, ARID4A, KLF7, EIF5, NRXN1, COTL1, MAP2K3, ZSCAN32, ZNF764, ENSG00000271443, RIOK1, SERBP1, NDUFA5, EPAS1, PDZD4, USP5,
METTL18, WDR33, SETMAR, TMEM214, PGF, RAB26, ZNF227, TIRAP, ZNFX1, RER1, GDF6, AARD, AC073046.1, KMT2E, ZNF655, MTND1P15, LMNB1, POLL, GATA4, ZNF746, ZNF786, STIM2, ENSG00000259080, RHOT2, USP40,
RIGI, PPFIA3, ENSG00000281311, LRRC1, ZNF174, NFAM1, KCTD21, FAM76A, PPP3R1, ENSG00000250061, ENSG00000235010, PAPSS2, DDX59, CREBZF, FANCB, FEM1A, CTU2, ENSG00000214145, CD37, ENSG00000273961, TUBGCP2, WDR86, ZNF365, FTL, GEMIN6,
EFCAB6-DT, PNPO, VGLL2, AJUBA, UXS1, KCNIP3, MRPL20, METAP1D, RPL37, LHX2, MYL6, ZNF407-AS1, ENSG00000229766, LARP4, WDR27, SYCE1L, RIPOR2, NDUFV1, SLC25A14, TAF7, CAPRIN2, MTHFR, RPL23A, VSNL1, ENSG00000223635,
TH, L1CAM, EXOSC8, ARL8A, KCTD1, CSAD, NIPSNAP1, RGS17, ARSK, CNRIP1, UBOX5, ABHD2, ATP5F1D, CAV2, INCENP, TTC27, CDK12, GTF2I, FOXD3-AS1, CBLN3, TCERG1, CRTC3, CHIA, SLC24A1, ENSG00000229204,
ZFYVE1, PHF5A, MED23, MEST, KLHDC1, NSA2, SZT2, QSOX2, KPNA4, CLCN5, DNAJC12, AGFG1, ENSG00000254010, GNB2, FBXL15, ENSG00000253266, ENSG00000274468, DGKI, PRADC1, ZNF585A, MYEF2, HNRNPAB, PAM16, FIGNL1, LLGL2,
DDC-AS1, FTO, MTCP1, ENSG00000236519, DMAP1, DPH2, CDCA7L, LYPD5, ENSG00000263293, PER1, AC010997.3, INSR, UQCRB-AS1, AC124067.1, B2M, ANKHD1-DT, LIN54, ENSG00000267336, TOP1, ZNF285, TTC14, ZNF843, USB1, TBC1D2, ST8SIA1,
MIR618, GRIN2C, ALOX12B, KLF13, AHNAK2, CR2, AC026803.2, SLCO3A1, PDE8A, NR2C1, PNISR, ADCY6, CLN6, UBE2E3, DNM1L, NT5E, DNAH2, DUSP9, PRR15, ARL6IP1, WDR54, SHANK1, TTBK2, ARL2, TCP1,
DORIP1, CDIP1, ANKS1A, TRIM28, ENSG00000262879, PELP1, GPLD1, MBD2, SERINC5, ITGA5, ZFP36L1, LRGUK, GTF3C4, PAXIP1, ZNF277, MEF2C, PRDM15, DMAC2L, FBXW8, AC091133.3, ACKR2, VCF2, ITPRIP, NMD3, JUNB,
ENSG00000267179, MBD6, TMEM116, TTC9B, ELP5, PNKD, DCTN6, HMGN4, NSUN6, PISD, PLCB2, AMOTL1, ATP13A4, PMEPA1, CT66, VKORC1L1, ENSG00000254929, DYRK3, LINC01278, OST4, ENSG00000269590, PGBD1, VIPAS39, AFG2A, FERMT2,
AL353803.4, COX6B1, RPL26L1-AS1, TIMM8A, INVS, Z99572.1, THAP5, USF2, C6orf89, VIPR1, LRFN2, SAPCD2, AL356019.1, RNF20, TMEM179, ATP5ME, EP400P1, SLC7A11-AS1, SNHG20, PCBP2, LINC01124, HDAC9, SATB2-AS1, TMEM191A, MTHFD1,
ENSG00000235159, GALT, CENPP, NT5C3A, KCNA1, UBAC2-AS1, NDUFA10, ARVCF, LINC01495, HOXA11-AS, ANKRD9, KCNC1, AC006058.3, ENSG00000227953, CCNE1, SNORD46, ENSG00000258790, KHSRP, KCNB2, KIAA0319L, PFN2, LAMP3, IFNL4, NDRG3, PTENP1,
RSPRY1, GFPT1, PET100, RNF214, PSEN1, UBXN11, ZFHX2, MED28-DT, AC093152.1, MAPK6-DT, ENSG00000267706, PCSK1N, ENSG00000254553, TP53INP2, RARA, BACC1, ENSG00000226803, ZNF710, CSNK1E, AC116036.2, USP24, CSGALNACT2-DT, USP19, TPGS1, PAPSS1,
MRPL55, NRGN, RPA1, SUPV3L1, EBPL, USP47, AP003068.3, MYL5, BTBD17, OPA3, WDR62, ENSG00000237126, STIM2-AS1, TMEM50B, MACF1, ACAA1, METTL1, C8orf44, OTUD4, RNU12, BUB3, RPS17, RPS6KA6, ENSG00000267952, ALG12,
AL353622.2, XBP1, ENSG00000273129, ITSN2, RPL21, ANO2, VGLL3, AC099811.5, ZNF319, LOC101930100, TTC36-AS1, ZNF470-DT, CAMKMT, MLXIPL, ANXA9, UBE4B, CEP120, DNAL4, MIR4634, BCL2L11, PAXBP1, VANGL1, PROSER2-AS1, PRICKLE3, ASB6,
EEF1AKMT3, ENSG00000233529, HMGN1, AC103702.1, AC011450.1, CRABP2, CCDC85B, EXD1, LOC105370103, MIR4664, NUTM2B-AS1, LANCL2, CALM1, ARHGEF26, MRFAP1L1, MTTP, RPS4XP20, E4F1, IFIH1, PRIMA1, TUFT1, ENSG00000279691, CITED2, ENSG00000266969, SNAPIN,
ENSG00000254678, ALDH1A2, GEN1, SF3A2, ANKRD33B, SEC1P, SPATA1, C2orf72, POLR2D, VPS39, ZNF74, XRCC1, ATXN1, ZDHHC5, COL16A1, ENSG00000282840, CEMIP2, SNX5, CTR9, SHD, IL15RA, MIA3, AC134043.2, AL354824.1, VMA21,
AP001437.1, SCARNA13, PCDHAC1, TNPO2, LRRIQ3, RPA3, STK40, SNHG21, AP001267.4, GLT8D2, UFSP2, DKK1, DNAAF19, ADAT1, AKAP13, SAXO3, CEACAM7, AP001330.4, ISLR2, RNF130, CTIF, ZBTB10, GSTM4, RSPH3, ALKBH5,
LYSMD2, LACTB2-AS1, KLHL2, BMAL2, TRIM47, DCUN1D1, MRPL14, LDAH, CDYL-AS1, ZXDC, ENSG00000144455, TM6SF1, LPIN3, ENSG00000248795, IQSEC1, FUT1, SLC25A28, C2orf69, KPNA2, UHMK1, DOK4, PRRC2B, NBPF15, UBE2E1, ENSG00000259786,
DLX2, PSMB1, MINDY2-DT, AC016773.1, RBM10, ANKRD2, NIBAN3, DNAJC5, NUDCD2, HECTD2, UNC13A, RNASEH1-DT, VPS4A, NRP2, MCMBP, LUC7L3, LINC00467, EIF2AK3-DT, AC023790.2, APPL2, AC006115.1, DEGS1, ENSG00000203804, ZNF521, OSBP,
ANKRD18B, ENSG00000151067, LINC03023, DHDDS, KY, E2F2, PRDX4, ENSG00000242162, CRAT, DHX30, LINC02846, ENSG00000279631, LINC00863, TDRD7, AC120114.2, ENSG00000186184, RERG, SPSB3, INO80C, ENSG00000167459, SYT12, TIMM8B, TCN2, SLC35F6, NMNAT1,
NPAT, CBR4, ENSG00000237980, RBM39, SUCLG1, TRIM46, COMMD2, FSTL4, FAM110A, H2AC17, CBX8, TCF4, AP2A2, IKBKB, NFIC, DHRS7, ZNRF2, SLC29A2, AC087623.2, FAM86KP, LINC02723, SOX18, NPW, RNPEP, DHX57,
MIR9-3HG, NBPF12, PIGZ, ADGRL1-AS1, FADS1, ENSG00000259171, GABARAP, LBHD1, NEK6, ENSG00000234352, CCDC71, RBM4B, ARHGAP1, CBX6, TSHR, CEACAM21, RNF6, MIR4521, RPA2, PHF14, KIAA0586, PLEKHA6, TPK1, DNAJB11, NDUFS6,
PDIA4, WARS2-AS1, TXNDC17, RPL7A, ZDHHC14, SEPTIN2, MAK16, LINC01551, DYNC2H1, AC015819.2, LIG1, RPS28, ENSG00000279579, MX1, EPS8, GFOD2, SLC35B2, TNFAIP1, TMEM208, CIAO1, DLGAP1, THAP3, OSBPL10, PSME3, EPHA6,
ZNF440, ENSG00000206828, CXCL8, HTR3A, LSR, PLPP6, CHD2, IRX3, DELE1, KLK4, VPS72, SUGT1P4-STRA6LP, ENSG00000282827, EXT1, ENSG00000279283, ANKH, LRCOL1, ENSG00000174840, BUD13-DT, SKIC2, ENSG00000253603, INHA, RPIA, ERFL, PPIP5K2,
ENSG00000186301, ENSG00000251298, PNMA1, ARL6IP5, VARS1, RPL23AP5, FBF1, FAM131B-AS2, C8orf76, INTS12, PRKAR2B, ENSG00000228175, ERICH1, GABBR1, ZNF281, ENPP1, JMJD6, PDZD2, TBC1D9B, ENSG00000245904, ZDHHC9, PLTP, DUSP6, PIK3R1, ZEB1,
TRIM69, PGM2L1, SPATA33, RB1CC1, FSIP2, HOXD13, ILF3-DT, OAZ3, AL050403.2, FGFR2, ATP2B4, ANKS3, GPR153, ENSG00000235237, SLC25A27, MARCHF4, MRPL27, AC099343.2, CALML4, UGCG, USP32, DYRK4, ZNF672, ME1, RNF215,
AL512380.2, LMX1A, SEC22C, ENSG00000279539, PHF21A, GAK, ENSG00000213999, RNF103-CHMP3, AP001178.1, AC090630.1, QNG1, NRG1, SEC11C, FIGN, DLC1, PSMA3, ENSG00000255663, WASL-DT, CCDC3, TRIM16, FGF18, MT-TR, CRPPA-AS1, MARVELD1, IQANK1,
LOC124901405, SH2B3, SUSD5, DBNDD2, NUDT9, CADM2, NCEH1, JAK1, GPX4, RN7SL525P, MTA1, ZFP14, BNIP3, ENSG00000228327, ENSG00000233825, GALNT5, SMAD5, CNOT7, NCBP1, HECW1, EXOC5, ZNF75A, ENSG00000267475, GIPC2, CD8B2,
MIR4515, ENSG00000271616, TES, ZNF830, AC121338.1, SLC39A9, AC008686.1, ROR2, TRBJ2-5, EXPH5, ENSG00000256073, MAPKAP1, PSMD14-DT, ENSG00000242267, GALK2, RWDD2A, MPDZ, MAGOH, LAPTM5, ZNF490, SMAP2, KANSL3, SNAP47, APCDD1, SPHK1,
ENSG00000241889, SLC15A4, MED4, LOC124901582, RNVU1-15, ENSG00000259687, DET1, KLF10, UTP3, TMT1A, LTN1, AKAP11, INTS6-AS1, TMEM51-AS2, CLTA, MIA2, PARP8, AC006449.6, ASS1, DOCK7, ENSG00000257433, AL732314.6, GCDH, BICDL1, XRCC6,
CES5A, BCL7C, AC009309.1, WDR44, DHX37, HCG18, ELOA, ENSG00000244036, KRT8P12, ZNF266, YIPF2, SHB, CDC123, MIR301B, ZDHHC4, SYNJ2BP-COX16, IGHMBP2, D2HGDH, AC133552.5, ZNF223, SIDT2, SNRNP200, DZIP3, CDYL2, IGSF10,
HNRNPM, ENSG00000239552, POLN, PPP1R27, ENSG00000280186, AK2, CCNA2, AC007881.3, TRAF4, G6PC3, ERMARD, ZNF841, FRMD5, CYSRT1, PDPN, ENSG00000215105, SDHAP4, NSMCE1, VMA12, RSPO4, INTS14, EIF4EBP1, BRD3, MIR4674, PTGR3,
THBS4-AS1, EMP1, CCDC82, RPS23, AC087623.1, GSS, ZNF512, MYBL2, WDR3, RAD17, AC068418.1, ADAR, NUFIP2, MTA3, PRDM4, PIGC, DEK, DCPH1, BAZ1A, SKIC8, GPNMB, TSACC, FAM20A, PGM3, CMTR1,
ENSG00000261575, STRIP1, ZNF84, GPBP1, GRM1, FAM43A, REL-DT, ENSG00000215067, ZXDB, KLHL22, ENSG00000271361, FLII, MIR210HG, USPL1, KBTBD6, SNX11, UBE2K, LINC01550, NR1D2, DHX38, GDAP2, DEPDC1-AS1, LRAT, FAM221B, CD40,
AAK1, SHPK, ENSG00000271855, MIR5087, NUF2, CEBPA-DT, MYMX, PGPEP1, SPINK4, DCP1B, C1orf50, TMEM161B-DT, CCNB2, NEK4, LINC02641, H2AZP5, NECTIN1, SNORD15A, WWC2, ENSG00000260657, SIN3A, BNIP3L, RAB15, SMU1, ASB16-AS1,
CDC42EP2, UBQLN1-AS1, PRPF39, POLH, RBM14-RBM4, ENO3, GNAI1, STX5, CENPU, ENSG00000251151, SLC25A23, ABCB10, CCDC191, AC142472.1, H2AC7, FHIT, BSDC1, AVPR1A, CCNK, CIBAR1-DT, MIR142HG, CKMT2-AS1, ENSG00000270982, PCGF3, SMARCD1,
AL118558.3, HERC5, ENSG00000268400, NDUFAB1, ANAPC13, MRPS25, SNORD17, ITGB1BP1, RASA1, LOC101929566, CAMSAP3, RGMA, OR4E2, ARPC3, HEATR5A-DT, JMJD1C, AFG3L2, CCDC8, STAM, FAM133A, MYL6B-AS1, AC022146.2, ITGB3BP, SSR2, MBLAC1,
ENSG00000163156, ZC3H13, SFXN2, UGDH-AS1, GPR108, MCRS1, LFNG, SLIT3, PRORSD1P, SCPEP1, TATDN1, CDON, ERCC6L2-AS1, UNC119B, ACHE, AL354892.1, LINC02482, EPN2, SNORA17B, AC090826.2, PHF2, CMTM6, TGFBR1, TNFRSF14, HYCC1,
MIR3147HG, SDHAF4, NSUN2, SGMS2, ENSG00000228015, B3GAT3, TMEM243, LILRB3, PSTK, ENSG00000280211, ZFP3, ROPN1L, USP34, LINC02226, RAB30, ENSG00000257921, SLC35A4, RPL22, SELENOS, MOGS, CCDC186, ZCCHC17, PRKG1, DSCAML1, RSRC2,
SEPTIN7-DT, CBLB, AGRN, ABCC11, CKAP2-DT, DEDD2, RPL8, CCT7, ENSG00000260729, AC009093.2, TRAPPC2L, STOM, CXCL3, MYT1L, ATP5F1A, DNAJB8-AS1, LINC00351, DENND5A, GPT2, CTBS, RPL41, ORC4, DRC8, AC136475.5, CA11,
EXD2, SCN8A, DNAJC8, KCNC4, ZBED5-AS1, GBX1, NEK8, CDO1, KIAA1328, KRCC1, NUBPL, RASIP1, SDCBP2-AS1, NECTIN2, VWA3B, CDK5R2, ENSG00000234535, SUGT1-DT, ATXN7L3B, CHRNA5, AC098614.1, UBOX5-AS1, MIR27A, SF3B4, TOLLIP,
AEN, TMEM147-AS1, ANKS6, LAMC1, MRTFA, SYS1, ENSG00000272894, SCFD1, AC010504.1, WRAP53, ZBTB25, PRR3, RRS1, AC034102.6, NFKB1, AL049597.2, BEST1, MAPK10, ABCF2, RPS21-DT, CSTPP1, PSMD1, KIFAP3, LINC01547, SRMS,
RELL2, PNPLA2, COX15, CPEB4, PRRG1, MPDU1, ANKRA2, RAB11FIP1, UPF3B, PPP4R3B-DT, TMEM185B, POFUT2, SLAIN1, TIE1, MT-TH, ENSG00000130703, UNC45A, CHFR, LINC01607, JMY, BRD8, MELK, ZFPM1, ADAP1, CMTM2,
SLC9A6, CCDC157, USP2, ENSG00000145391, SAMD10, POLR1B, AC254633.1, NCS1, TMEM64, OVOL2, WDR24, ANTXR1, SAXO1, TLCD1, FNDC3A, LINC02018, TACR1, ROSSALIND, AC009133.4, PAN2, IFT172, LMTK2, SAP130, TMEM256, STOML2,
KRTDAP, CCDC28A-AS1, ENSG00000234062, DNMBP, FGF6, ELOVL2-AS1, CIAO2B, SMIM14, PRMT3, HSPH1, RASSF6, PI4KB, CDC6, SIN3B, PSME1, GHITM, STT3A, ENSG00000259316, AC083880.1, DAG1, LGALSL, SRGAP3, KCNK10, Z82214.1, SFSWAP,
ENSG00000279243, NANOS3, ZNF423, ZNF616, LGI4, ZNF66, TTC39C, MPZ, WDR70, ATP5MF, LOC124900324, DYNLT2B, GEMIN8, DEGS2, BMS1P4, GTF2B, ZNF385B, AGPS-DT, OIP5-AS1, KLHDC7B, TBP, MIR4677, SPOUT1, MARCHF5, RELL1,
CYP39A1, PAX9, ATL3, PXT1, EFNB2, NIPAL3, AP2S1, PPIAP45, GMFB, NRAV, LBX1, BRWD1, CCDC74B, TPP2, GPC5-AS1, TRGV7, AC007686.3, H2BW2, ENSG00000250644, DCAF10, DYNLT2, ENSG00000245694, UQCR11, ZNF414, TAF6L,
AC104564.4, P2RX5, DACT3, TTC9-DT, ELAVL3, ATP6AP1-DT, CACNA1D, MIR301A, LINC01089, DICER1, PDE1A, ENSG00000280363, SNORD38C, MEX3D, ZNF398, TEX14, CDK5RAP1, TFG, TBC1D17, ENSG00000225938, ENSG00000279259, ISY1-RAB43, ENSG00000253563, ENSG00000260057, FXYD2,
ERC2, XPOTP1, KIFC3, ZNF726, MED29, INSM1, ENSG00000250362, MRPL20-AS1, AC005597.1, EIF3M, AC055717.2, LSM2, GCOM1, ENSG00000241318, SKA1, COPS8-DT, H2AC11, PHTF1, LOC100419928, PLA2G12A, CCNB3, AC145285.3, PRKCA, H2BC21, NDUFS7,
ANO10, RYK, BCS1L, HDLBP, ENSG00000236527, NRG3, KBTBD7, ENSG00000181135, GLMP, WDR46, NRXN2, PPM1N, LINC01679, AC010336.1, ENSG00000267002, ENSG00000272741, CCDC18, NAPB, URAHP, PIP4P1, SNORD32A, TBC1D22A, LINC01016, AFAP1L2, MAGOH-DT,
GFI1B, ENSG00000231856, CALR, ZNF460, AL021707.3, DNAH7, CXCR4, LIN37, ENSG00000272081, NDUFA2, XYLT2, FAM50B, RPL13P5, DCTN1, JPT1, JMJD8, ENSG00000277916, NALT1, MXI1, LINC01229, NEK3, ZFP3-DT, GLI1, MAST1, ID2-AS1,
ITPR1-DT, ATPAF2, ZNF594, ENSG00000270332, RPL26, ARF4, ARL14EP, RPSA, ATPSCKMT, ST3GAL6, ARHGAP12, FZD9, ZNF517, MIEN1, ALDOA, SLC25A53, AMPD3, NBEAL2, ENSG00000224086, ZNF485, ARFGEF3, DPP4, AC211433.2, TEFM, SNX3,
UBL4A, ODR4, VDR, FZD8, SHOC2, CSNK1G3, PLAU, RND2, GLIDR, DHRS4L1, SCAMP5, FNDC5, ADGRA2, ZGRF1, SAP25, AL161785.3, ASAP3, CSDC2, ACTA1, COL22A1, PLEKHF1, RETREG3, AL353801.3, AF127936.1, SRSF2,
LINC02980, ARHGAP23, RHOBTB1, GRID1, MRPL37, SLC48A1, AC008738.1, ATP5MC3, FAM86GP, RIPPLY2, GUSBP2, AC007405.2, RPL13, ENSG00000259164, MBNL1, LRP10, ENSG00000232504, VPS29, LOC124904154, COMTD1, AL355472.2, NUCB1-AS1, MRPL2, AAMDC, LOC124904631,
EVX1-AS, ATF7IP2, SETD3, AC009133.2, MOB3C, BRSK2, KCTD15, CDK10, CTBP1, PLEC, ZFAS1, Y_RNA, DARS2, TEAD2, GABBR2, FBXL6, AC112907.3, DACT1, SOCS7, CABCOCO1, FCHSD2, TMEM117, AC009560.1, DIP2C, AC079385.2,
FLRT3, AXL, TOB1-AS1, BHLHE40, ENSG00000204709, NR1H3, GMPPA, ALMS1, ENSG00000242990, TOM1, HRH2, ATAD2, NPM2, CD320, ENSG00000255508, SVIL, SLC66A1, ASAP2, MTUS2, STEAP2, RTL8C, AHCYL2, LTBP3, RETREG1, TULP2,
ACCS, UQCC4, KCTD17, ENSG00000233547, TRAF7, CLOCK, ING4, ENSG00000264914, VAV2, AC010198.1, PALM2AKAP2, STOX2, MBOAT7, TNRC6B, NDUFC2-KCTD14, EFCAB5, ARL11, DHRS12, KCND3, DHCR7, DACT3-AS1, NFIL3, SHISA2, FAM185A, TBX20,
CCDC80, NCR3, RRP8, ENSG00000273432, TMEM45A, YAF2, AL353708.3, UBE2D3, CACNA1E, SLC25A51, BNC2, ZNF354B, BOLA1, BLOC1S3, RTN4R, ABHD8, AFF2, CTU1, PTK2, FBXL13, ENSG00000235013, Z99774.1, AC090607.5, SF3B1, SYN1,
WTAP, EMC1-AS1, NIBAN2, KCNG1, CLMB, DDHD1, CBX3P2, SNCA, MISO1, SPMIP8, ABALON, PIK3IP1, ENSG00000273217, TMEM74, TEAD4, CCDC6, LYST, CCDC66, CCDC32, KDM7A-DT, CARHSP1, LINC01134, ZBTB18, BRPF3, ERVK3-1,
ALYREF, PIN1-DT, TMEM182, TMEM126B, ETV1, PUF60, MIR4458HG, SNORA21, WSCD1, TXNDC11, ZNF585B, SDAD1, ST6GALNAC3, LRBA, SLC35A5, ENSG00000247317, SH3RF3, USP38, GATD1, C19orf84, SLC20A1, COQ5, NAALADL2, HKDC1, PDE4D-AS1,
TNFRSF21, SRPRA, APOC1, SLC26A8, RNLS, ENSG00000259788, LBR, CLPP, EFNA4, RAB22A, AC015802.4, AC091588.1, DYDC2, EMC1, PLD6, PALD1, DDX21, ENSG00000258633, ENSG00000276141, SRBD1, KMT5A, ARHGAP22, MIB1, ENSG00000251535, GLUL,
HAGH, CLPSL2, ENSG00000279576, ADPRHL1, POLR3G, LRRC8E, AC078846.1, ADCY6-DT, ANKRD34B, PRSS35, ZC3H7A, MCCC1, AC067960.1, FKRP, PCDH19, LINC00327, LINC02453, AL390816.2, LOC102723324, SIM1, GMEB1, ARMC3, ZNF92, NDUFB11, SNN,
HTR5A, ENSG00000280217, DUSP2, COPE, WDPCP, RP1L1, KIAA1143, MAN2C1, RALGPS2, CDC37L1, BLCAP, XKR7, ENSG00000255992, NHLRC3, DSN1, NPC1, CCDC159, SMIM1, ENSG00000230216, LINC03008, ADGRG3, SYPL2, STK17A, BAG2, ENSG00000280233,
PIK3CA-DT, SCG5, ADRM1, ZNF26, TMEM248, XKRX, SH3GLB2, FBN1-DT, CMTR2, NRG2, THBS3, MCM4, ACSF2, SNX32, ORAI2, ACSS3, TIGD7, MACIR, KCNJ2, SCD5, CD247, LEPROT, AC010654.1, PTGES2, KRT7,
FBXO28, EFHC1, RDM1, BROX, RAD21-AS1, SMARCA2, PAK2, PET117, ENSG00000182057, ZMAT1, ARHGAP5, ATG4D, LPAR2, DDR1, ENSG00000246889, AC092634.4, CCT2, ZNF536, TPH2, ATP10D, PDCL, ENSG00000264668, GTF2A1-AS1, ENSG00000266575, ACSL3,
NUDT14, PFKP, ENSG00000228782, AMMECR1, HRH3, AC090912.1, QKI, UCHL1-DT, RINL, PRR5-ARHGAP8, ENSG00000225806, OCLN, NEDD4, MIR933, EEF1E1, TMEM101, ENSG00000267654, NXT2, LRP5, ENSG00000186940, NOXO1, AC131212.1, PKNOX1, JUP, TRIM26,
BSG, TMEM230, TM4SF19-AS1, CMTM8, TMEM68, MAPK8IP2, UROS, LRCH1, ADARB1, CDC14B, TMEM190, GOPC, NPHP3, SHOC1, RRP7BP, AL158152.2, HNRNPDL, ENSG00000233108, CDH22, POLA1, IFNAR1, MAGOHB, SLC60A2-DT, TMEM220, DMPK,
ENSG00000215440, ENSG00000278020, AC007938.3, DCAF7, MIR4767, POLE4, ENSG00000224358, NTN1, ENSG00000273571, TMCC1-DT, OTUD6B-AS1, RFX3, ESRRG, KANK1, ENSG00000255872, ENSG00000251569, TGDS, PDLIM3, EYA1, CBFA2T3, SMG6, NICOL1, MKI67, APEH, IL12RB2,
SNORD3J, LNPK, ALG13, ZNF613, ZFAND3-DT, HIP1, PFAS, CEP83, SENP8, ENSG00000280163, COMMD8, SLC46A1, HSD52, SEC22B, MAN1C1, TMA7, TNK2, ENSG00000234967, ENSG00000256248, ARL16, ENSG00000260213, RAB32, ARF6, GATC, RAB3IP,
DNAJB6, WDHD1, ENSG00000225173, GHET1, ABITRAM, IREB2, MLLT6, PPIL4, PSTPIP2, MBD1, AP4M1, PAX8, AC079305.3, DEPDC1, HS3ST5, PITHD1, NKAIN3, ENSG00000228956, ENSG00000279877, PRPS1, SNX19, ZNF324, GAB2, ENSG00000272994, TMEM242,
POMGNT1, CPLANE2, SLC60A2, ENSG00000278934, ANKHD1, EMC4, C11orf68, ABCA15P, DRAP1, COLCA1, THAP7-AS1, LOC101928965, CHRNG, PTK7, SH3RF1, GGT6, LOC124903750, MZT1, GINS3, CLUL1, PANK4, PIK3R3, RACGAP1, TSKU, ENSG00000235790,
AC009127.1, MIR3678, CKM, ODC1, LINC01779, LRRC61, LOC101929536, EIF4H, RBKS, TK1, PRPF40B, CBX2, GUCD1, SACK1H, CC2D2B, SCN3A, ZNF443, COQ10B, ZCWPW1, MED26, ENSG00000279044, GPR137B, LINC-PINT, ENSG00000257341, TBCC,
C18orf54, IGF2, CELF6, OLFML2B, ZNF768, LOC105370941, ATG9A, AC008736.2, CEP126, CCNJL, STK32A, ILRUN, HERC1, ZFP90, USP49, APBA3, ZNF767P, LOC101928782, AP002360.2, LIMS2, CNTRL, AC006157.1, ABHD12, LINC01011, CSGALNACT1,
ENSG00000258404, USP8, DDX50, BCL11A, LINC01116, SIGIRR, MT-TS1, CSNK1A1P1, NUTF2, TCHP, ZNF480, LARP1, ENSG00000264538, ID2, KMT2C, MIR3613, HMCN1, CSRNP2, AF129075.2, LINC00173, AC007993.2, CRYGD, MIR6790, PTPN12, SNX21,
ENSG00000254699, CRY2, FAAH, SUPT16H, MTHFD1L, RFK, TMEM38B, APC, MON1A, DCHS2, LINC02356, FAM131C, LINC01970, ENSG00000224505, RTCB, APBA2, DPP6, CROCC, FAM47E, ALG10B, SMARCAD1, MYPOP, ZBED1, ACTN4, ARL4A,
RAB11FIP5, ZBTB35, CLK2, TMEM225B, LINC03146, MRPL47, NEMP2, VHL, SINHCAF, TMEM187, CDC23, AC007834.1, C15orf62, KBTBD3, ACSS2, RTL10, BAZ1B, TRIP6, TMEM132A, NMI, TRIM59-IFT80, ZNF267, ALDH1L2, DYNC1LI2-DT, UCHL1,
HOXB-AS1, NFS1, TXN, PORCN-DT, ENSG00000236244, H3C6, PARP1, DLL3, PHAF1, ENSG00000276784, TTC4, NR2F6, C8orf88, NAGPA, AC010980.1, WSB1, CCDC88C-DT, PRR7, GTF2A1, AC005614.1, ZEB2, ENSG00000272192, BRCA2, FUBP3, ENSG00000276991,
NCAPG, TMEM51, SCO1, GDF15, DGKD, RNF8, AC100830.2, MIR3665, LINC02722, PHYHD1, TEF, EXOSC5, AP5S1, LARGE1, RBM12B-DT, UBXN10, ENSG00000251322, PHOSPHO2, ZBBX, WFS1, EPHX1, SPG21, ZNF212, ENSG00000227036, VTI1B,
F2R, SURF1, SPNS1, BLVRB, SCUBE3, ZNF669, RAB3D, WDR83OS, ENSG00000255513, SCNN1A, CPLX1, ENSG00000225813, AGPAT2, LOC101927377, PACRG, ABHD14A, SELENON, TTC31, AC087388.1, TNFRSF10B, VSTM2B-DT, TAOK2, BRIX1, SHKBP1, SELENOH,
TLR5, ENSG00000256966, THOC7, AL162713.1, RFX6, LINC03011, MAML1, HIBCH, ALG1L9P, RPS6KA1, PSMD8, PLIN2, ZNF226, GREB1L, POC1B-GALNT4, VIRMA, CNDP2, MED11, ITGA11, HR, RPL19, ABHD14A-ACY1, FAHD1, CYB5R4, NELFB,
CTSF, HNRNPH3, ENSG00000254854, DIAPH1-AS1, ENSG00000230555, PBX3, GPR176-DT, AIM2, PANX1, APRT, LINC02241, ZNF808, MIGA1, AP001046.1, PTPRN, ZNF800, PDXP-DT, AIDA, KBTBD6-DT, CIP2A, FPGS, FMNL1, ENSG00000181222, ENSG00000271853, POU6F1,
SAT1-DT, AK7, PLEKHH2, ENSG00000243479, ACYP1, PRPS2, KLHL26, PBDC1, ACAD8, PIAS3, CEP192, CDC25C, B4GALT3, SIPA1L1, COL4A2, GMEB2, HIST1H3B, PTPRE, PRSS42P, SLC25A25, GIRGL, POLG2, AC024575.1, HCFC1, ZNF284,
CP, TWNK, NR2C2, AL133551.1, SNX22, MRPL39, GTF3A, DLG3, PMS1, ATP8A1, COBL, PEX11B, TMEM260, ZNF264, GOLGA1, CFAP96, PPP1R12C, KLHL28, OSGEPL1, RBM48, ATP6V0E2, KIF23-AS1, HEBP1, SEPSECS, RUFY4,
GNL1, ATP7A, MPLKIP, SPIN1, TSSC4, ZFPL1, ANKRD33BP1, RUBCNL, TRMT13, MAP3K3, ANKRD35, CCDC142, SERF2, H2AZ2, CRLF1, DNAJB3, SLC4A1AP, CTNNA1-AS1, CCT5, CR1L, PDCD2, ARPP19, HMGCLL1, PLPP4, DBNDD1,
ZNF18, KIAA0753, GNPDA1, ENSG00000226747, FASTKD2, CLPTM1L, PITX1, NAT16, TRIM71, ALKBH3, MARVELD3, PSMA6, RPS15A, LRCH4, CHST10, NUDT16-DT, FLT3LG, MAL, FKBP5, CPT1A, ENSG00000272162, HES1, NLK, PVR, CYP26A1,
ENSG00000280040, COQ10A, CYP46A1, ENSG00000226886, ZBED4, NUDT13, CASTOR1, LOC105374971, ZDHHC16, DCLK2, EMC3, PLA2G4E-AS1, NCAM2, MAX, ASPNAT, RANBP3, MIEF1, ZNF668, KIF15, TCP11L2, AP1M1, APIP, HAX1, PTGS2, DDX18,
SFMBT2, SUMF2, RECK, AL442128.2, IMP3, TRIM4, AGA, ENSG00000224897, RGMB-AS1, RAB35, LRRN4, RSPH1, CELA2B, ENSG00000277602, COL4A1, CRIP1, AC084809.1, RPL36AL, SFXN5, ENSG00000213160, PTPRA, ENSG00000116957, ZNF333, RCOR2, MCM7,
SETDB2, ADGRA3, SLC25A26, PLEKHG4B, MRNIP, ALDH6A1, RN7SKP114, RBM44, CR1, LOC102724023, IMPACT, SPATA13, THAP12, FAM86DP, PCSK4, CFAP251, AMZ2P1, SMIM20, AC135050.5, ACACA, TWF2-DT, ENDOV, WNK2, ARHGAP32, EYA2,
LYSMD4, QDPR, FOXD3, ENSG00000269755, NSD1, LMF1, CRLS1, MIDN, PCAT7, NTAN1, ENSG00000271857, TACR2, AC012184.1, RBFOX2, ENSG00000256825, EIF1, ENSG00000226564, IAH1, TMEM237, MOB4, NQO2-AS1, SEC14L5, CD101-AS1, PRDM6-AS1, ENSG00000239445,
ATF7IP, THSD7B, ZCWPW2, ENSG00000231909, NDNF, ENSG00000260774, OTP, CEROX1, AKAP2, ENSG00000273654, ATL1, BAIAP2, MAMDC2-AS1, ENSG00000245958, SS18L2, DPYSL4, ENSG00000258311, MT-RNR1, QTRT1, PPP1R9B, EXO5, RRAGC-DT, SIRAL2, STARD3NL, ENSG00000263146,
ZNF623, MACROD1, KLHL7, AC022113.1, MAU2, CCDC88B, PRMT5, STK38L, IL5RA, PYCR1, ENSG00000256007, ORC5, PRKG2, ENSG00000272752, DGKH, GSE1, PPP2R5E, GPR6, EGLN3, NBPF1, NOC4L, FAM13B, WDFY3-AS2, CEP170, AL136309.4,
FAM89A, AC021016.3, MTMR9, IRX1, ENSG00000266673, SLC25A4, TMEM8B, C12orf75, ID1, AC008667.4, HTD2, IL11RA, C19orf48P, SLC26A6, NDUFA1, LOC124906712, ENSG00000223525, SPC24, RTKN, RNF157-AS1, LIMA1, DNAJA2-DT, ZNF649, ACAD11, CLHC1,
CAV1, MT-ND4L, RUSC2, PPM1K-DT, LRRTM1, NME2, AP004609.3, LINC03143, PELI2, ATP5MJ, RN7SKP299, OTUD7B, STK33, RCAN2, DPP3, IRAG1-AS1, FOXF1, H2AC13, ADGRG1, ACTR2, HPS3, MIR762HG, SMIM10L2A, EIF1AX, SACS,
TRH, NAV2, LMNB1-DT, DEDD, SLC6A15, TRAM2-AS1, SLTM, PLEKHA1, AP001160.2, XIAP, ENSG00000180105, UGGT1, ZAR1L, BHLHE40-AS1, IRAK1BP1, ATAD5, BRD10, PDK3, KRI1, ENSG00000251015, MRPL19, RBM24, DENND2D, IDS, WDR74,
TMEM39B, RBMS3-AS3, MVK, ENSG00000203706, SHE, CENPI, NLGN4X, RALGAPA1P1, RAB11FIP3, SLIT2, TRIM59, LRRC23, SLC25A1, MAP7, CACNA2D1, OAT, PLEKHA8P1, SLC2A12, LIAT1, FP565171.1, EIF2S3, AC097358.2, EIF5AP2, THADA, ADAM17,
ACAP2, ZFTRAF1, KCNT2, ENSG00000237753, AC106789.1, WWC2-AS1, CCM2L, GPALPP1, AC044849.1, SLC2A10, DPH3P2, UNC79, RBM27-POU4F3, RRN3, GNG7, C6orf62, CLSTN3, AC020917.3, ENSG00000184012, RNA5SP132, PNN, TP53INP1, MAT2B, ANGEL2, OTUD6B,
WBP2, MIDEAS-AS1, DDX11-AS1, CSE1L-DT, SOX13, DLGAP4-AS1, ENSG00000259683, LOC124904544, H3-3A, TTC41P, PSMD11, BTD, AL136301.1, AL136172.1, DIMT1, FMR1, FAIM, RMDN1, ZNF581, ARL4C, FARSA, ECI2-DT, ENSG00000236643, TUBA1C, ENSG00000278200,
TADA3, MGAT3, PLXNB3, CCDC134, GPR155, BFSP1, HCG25, IFT38, CFAP97, CYREN, HAS3, CCDC181, AL033528.2, DHRS4L2, ENSG00000269026, SHISA5, DGKB, SCARNA22, CARM1, ENSG00000257488, ST3GAL2, NCOR1, TYK2, UBR2, NACA,
MRPS5, AC087521.3, TLCD4-RWDD3, MTG2, LSM14A, RWDD3-DT, ERI1, IL23A, AC010319.3, ENSG00000177738, NCOA5LP, UBE2B, MUC12-AS1, MT-TM, COMMD5, CHMP2B, BDKRB2, UBE2V1, ENSG00000249112, AC020659.2, FKBP14, THOC3, AC245140.2, GARS1, FBXO38,
LOC105377155, NOL8, AC090510.2, AC087289.2, NAIF1, ZNF385A, TANGO2, PTPRG-AS1, SIGMAR1, ENSG00000259474, PRAG1, COBLL1

Factor: AFF1 (ALF transcription elongation factor 1)
